metatropic dysplasia
Rattus norvegicus, Rat Genome Database disease ontology annotations

A spondyloepimetaphyseal dysplasia characterized by short limbs with limitation and enlargement of joints, usually severe and progressive kyphoscoliosis, severe platyspondyly, and severe metaphyseal enlargement that has material basis in heterozygous mutation in the TRPV4 gene on chromosome 12q24.11.

Identifier: DOID:0111514
Synonyms: metatrophic dysplasia; metatropic dwarfism; metatropic dysplasia 1; metatropic dysplasia type 1
Parent terms: is a autosomal dominant disease; is a spondyloepimetaphyseal dysplasia; is a Dwarfism
Evidence codes: ISO sequence orthology

Genes annotated directly (1):
- Trpv4 (transient receptor potential cation channel, subfamily V, member 4): ISO from OMIM; ISO from ClinVar PMID:19232556; ISO from CTD PMID:20425821
